Dappp
Caenorhabditis elegans, Alliance of Genome Resources curated wild-type expression

embryonic cell

Identifier: WBbt:0006520
Parent terms: is a embryonic cell

Genes expressed here (2):
- fkh-2 (Forkhead box protein fkh-2): (Nematoda Life Stage, in situ reporter) PMID:11044397
- pes-1 (Forkhead box protein pes-1): (Nematoda Life Stage, in situ reporter) PMID:8162851
